Organism: Homo sapiens
Source: miEAA, NPInter mature

microRNAs (1):
hsa-miR-106a-3p

microRNA set: RP11-16E18.3
